Cell type: Cardiac cells, Cardiomyocytes
Species: Homo sapiens
Database: singleCellBase
Subtypes: Cardiac contraction; Early cardiac progenitors
Papers: Defining Human cardiac transcription factor hierarchies using integrated single-cell heterogeneity analysis
Tissue: Cardiomyocytes

Markers, PMID 30464173 (12):
- HEY2 (hes related family bHLH transcription factor with YRPW motif 2)
- MYL2 (myosin light chain 2)
- DES (desmin)
- PIK3R1 (phosphoinositide-3-kinase regulatory subunit 1)
- CASQ2 (calsequestrin 2)
- JAK2 (Janus kinase 2)
- HCN4 (hyperpolarization activated cyclic nucleotide gated potassium channel 4)
- SCN5A (sodium voltage-gated channel alpha subunit 5)
- DMD (dystrophin)
- GJA5 (gap junction protein alpha 5)
- GPD1L (glycerol-3-phosphate dehydrogenase 1 like)
- FGF12 (fibroblast growth factor 12)

Markers, PMID 30464173 (8):
BMP2, SNAI2, MRTFB, PITX2, MYOCD, PDGFRA, MEF2C, KDR
